# clathrin-mediated endocytosis

Organism: Homo sapiens
Source: Harmonizome dataset GO Biological Process Annotations
Set type: biological process
Association: gene-biological process associations from curated gene annotations
Measurement: association by literature curation

An endocytosis process that begins when material is taken up into clathrin-coated pits, which then pinch off to form clathrin-coated endocytic vesicles. (Gene Ontology, GO_0072583)

Genes (15):
- AP2A1 (adaptor related protein complex 2 subunit alpha 1)
- AP2A2 (adaptor related protein complex 2 subunit alpha 2)
- AP2B1 (adaptor related protein complex 2 subunit beta 1)
- AP2M1 (adaptor related protein complex 2 subunit mu 1)
- AP2S1 (adaptor related protein complex 2 subunit sigma 1)
- CANX (calnexin)
- CLTA (clathrin light chain A)
- CLTB (clathrin light chain B)
- DNM1 (dynamin 1)
- FCHO1 (FCH and mu domain containing endocytic adaptor 1)
- FCHO2 (FCH and mu domain containing endocytic adaptor 2)
- FNBP1L (formin binding protein 1 like)
- GAK (cyclin G associated kinase)
- PICALM (phosphatidylinositol binding clathrin assembly protein)
- PIP5K1C (phosphatidylinositol-4-phosphate 5-kinase type 1 gamma)

Link: http://amigo.geneontology.org/amigo/term/GO:0072583
